Disease: Silver-Russell syndrome 5
Species: Homo sapiens
Database: GenCC gene-disease validity submissions
Identifier: MONDO:0020795

Genes (1):
- HMGA2 (high mobility group AT-hook 2): definitive (autosomal dominant, Ambry Genetics); definitive (autosomal dominant, ClinGen) PMID:7651535 PMID:21803798; strong (autosomal dominant, Labcorp Genetics (formerly Invitae)) PMID:19765681 PMID:22887875; strong (autosomal dominant, PanelApp Australia) PMID:25809938 PMID:28796236; 1 more
